Gene list: tendon cell differentiation
Species: Homo sapiens
Database: Harmonizome dataset GO Biological Process Annotations 2023
Description: The process in which a relatively unspecialized cell acquires the specialized features of a tendon cell. Tendon cell are elongated fibrocytes in which the cytoplasm is stretched between the collagen fibres of the tendon. Tendon cells have a central cell nucleus with a prominent nucleolus, a well-developed rough endoplasmic reticulum, and are responsible for synthesis and turnover of tendon fibres and ground substance. (Gene Ontology, GO_0035990)
Link: http://amigo.geneontology.org/amigo/term/GO_0035990
Set type: biological process
Association: gene-biological process associations from curated gene annotations
Measurement: association by literature curation

Genes (2):
BMP4, SCX
